Rhizobium leguminosarum bv. phaseoli: curated Gene Ontology annotations
Source: UniProt-GOA
Evidence codes: ISS sequence or structural similarity

cytoplasm (cellular component, GO:0005737)
- glnII (Glutamine synthetase): located in, ISS
- ntrC (DNA-binding transcriptional regulator NtrC): located in, ISS
- ntrB (Sensory histidine kinase/phosphatase NtrB): located in, ISS
- aspC (Probable aspartate/prephenate aminotransferase): located in, ISS

L-aspartate:2-oxoglutarate transaminase activity (molecular function, GO:0004069)
- aspC: enables, ISS

L-glutamate:prephenate transaminase activity (molecular function, GO:0033854)
- aspC: enables, ISS

glutamine synthetase activity (molecular function, GO:0004356)
- glnII: enables, ISS
- glnT (Glutamine synthetase): enables, ISS

protein histidine kinase activity (molecular function, GO:0004673)
- ntrB: enables, ISS

tRNA dihydrouridine synthase activity (molecular function, GO:0017150)
- dus (Probable tRNA-dihydrouridine synthase): enables, ISS
